Organism: Homo sapiens
Source: Harmonizome dataset KEGG Pathways
Set type: pathway
Association: protein-pathway associations from curated pathways
Measurement: association by literature curation

Genes (100):
ADCY1 ADCY2 ADCY3 ADCY4 ADCY5 ADCY6 ADCY7 ADCY8 ADCY9 ASIP CALM1 CALM2 CALM3 CALML3 CALML6 CAMK2A CAMK2B CAMK2D CAMK2G CREB1 CREB3 CREB3L1 CREB3L2 CREB3L3 CREB3L4
CREBBP CTNNB1 DCT DVL1 DVL2 DVL3 EDN1 EDNRB EP300 FZD1 FZD10 FZD2 FZD3 FZD4 FZD5 FZD6 FZD7 FZD8 FZD9 GNAI1 GNAI2 GNAI3 GNAO1 GNAQ GNAS
GSK3B HRAS KIT KITLG KRAS LEF1 MAP2K1 MAP2K2 MAPK1 MAPK3 MC1R MITF NRAS PLCB1 PLCB2 PLCB3 PLCB4 POMC PRKACA PRKACB PRKACG PRKCA PRKCG PRKX PRKY
RAF1 TCF7 TCF7L1 TCF7L2 TYR TYRP1 WNT1 WNT10A WNT10B WNT11 WNT16 WNT2 WNT2B WNT3 WNT3A WNT4 WNT5A WNT5B WNT6 WNT7A WNT7B WNT8A WNT8B WNT9A WNT9B

Set: melanogenesis
Link: http://www.genome.jp/kegg/pathway/hsa/hsa04916.html
